Organism: Homo sapiens
Source: ChEA3 tissue library, lung
Content: genes co-expressed with the factor in samples of this tissue

Co-expressed genes (300):
RP11-377K22.2, FGD5P1, OR51F2, TRAJ35, RPL14P3, RP11-254A17.1, GRAMD4P4, MTCO3P27, RP11-113D6.3, RPL34P29, LAPTM4BP2, ATP1B3P1, TOMM22P1, CYP4F9P, ATP5MGP7, AC083855.5, AC012671.2, RP11-366L18.1, RP11-319C21.1, OR7E100P, CTB-70D19.1, RP11-669B18.1, PEBP1P1, RPS20P1, RP1-128O3.6,
AC007389.2, RP1-276J11.2, RP11-1O7.1, OR5M2P, RPS3AP2, RP11-927P21.7, RPL12P37, EIF4A1P3, RP3-399J4.2, RPL5P26, RP11-220I1.4, MTND2P18, OR55B1P, RPL31P1, RPL31P7, RP11-430H12.2, CTA-326K9.1, RP11-463H24.1, AC105399.2, RPL9P2, ZNF840P, RPL12P19, OR7E10P, RPL12P13, RPS12P5,
RP11-440E5.1, EXOC5P1, SDR42E2, OR51K1P, FANCD2OS, RP11-439A17.5, RP11-963H1.1, MADCAM1, TOMM20P4, C16orf82, RPL21P2, AC013404.1, TCAF2P1, GS1-165B14.2, RP11-104C4.6, CTD-2194F4.2, ASIC4, RPSAP43, OR7E117P, RPS27P29, C2orf78, RPL31P35, RP11-400K9.1, RPL21P12, RP11-452J6.2,
PDK3, HMGB1P13, TRBJ2-7, RPL7AP73, RPL27AP5, RPL32P26, TRBJ2-6, FRG1EP, EPGN, CDY22P, RPL21P11, TMIGD2, OR4C2P, EEF1DP3, MT2P1, RPS4XP2, RP11-522B15.1, SNX18P2, RP11-336N8.3, AC007016.3, AC007279.2, AC007347.1, EIF4A1P4, RP11-114H24.4, CTD-2301A4.1,
AFM, RP11-436J20.1, HNRNPCP10, RP11-252P18.1, RP11-810D13.1, RP11-606M12.1, RP11-531F16.3, ZFP2, SNRPCP14, C10orf71, RPL17P33, EEF1A1P42, AC009414.1, RP1-102E24.1, CTD-2547L16.3, AC006335.11, RP3-337H4.6, RP4-756H11.5, RPS27P14, RP11-19G24.1, TBC1D27P, AC005086.2, EEF1DP4, RP11-131O15.2, RP11-183G22.1,
TRPT1, CCDC28A, RPL17P50, RPL7P23, USP29, AL691477.1, AC107081.1, AC023491.2, HNRNPA1P30, RP11-14I17.1, RPL7P24, RPL21P17, RP11-490K7.1, KANSL2, JHY, CCDC59, RPS3AP43, CHRM5, RPS26P2, RP11-195C7.2, RPL7P12, BNIP3P37, INGX, PRR23C, RPL32P34,
ZNF658, CCT4P1, RPS2P24, RP11-587D21.1, RP11-423E7.1, RPL21P28, APOC4, RPL10P15, RP11-420H19.3, CH17-60O17.11, IGHVII-44-2D, PRR34, RP11-16F15.2, GAPDHP38, AL138479.3, PLD6, RP4-706A16.3, RPL21P18, RPL7L1P10, RPS14P8, RP11-231P20.2, RP11-420K14.2, PRR19, AC012065.5, RP11-390K5.1,
CABP4, AL049794.1, SAMD8, CIDEA, AC092933.3, DMBT1L1, EIF4A1P10, EBI3, RP11-734J24.1, SNAP47, SRRM1P3, RPS27AP2, UNC93B3, CD40LG, HRG, CTD-2015H6.2, KRT42P, EEF1B2P7, EIF3FP3, RP11-564A8.4, RPS2P48, PMCHL1, VAMP1, ENPP7P8, TIMM17BP1,
RP11-366M4.1, BLMH, AL353898.1, RP11-613M5.2, XKR6, SLC2A14, IGHVII-23-1, RP11-284L19.1, AL645728.1, RP11-27G13.5, AC006445.1, RP11-266I3.1, NDUFAF6, APOF, RP11-454F8.2, CLEC18A, RP1-89D4.1, CH17-270A2.2, RP11-134K1.2, FHL3, GAPDHP24, RP11-20O24.4, MYL6P1, IFITM8P, RP11-1059L18.1,
R3HDML, MTRNR2L2, SWSAP1, RP11-558O12.1, RPL19P21, RP11-621K7.1, ANKK1, FRG1DP, GUSBP5, GAPDHP21, MDS2, GRM7, CTD-3035D6.1, NECTIN4-AS1, RPL36P20, PGAM1P12, LUZP6, RP11-123C21.1, OPN1LW, RBM22P5, CTD-2290C23.1, SULT2A1, RPS15P9, RPS3AP9, ARL5C,
NAT16, TPI1P1, RP11-50D9.1, MT1P1, RP11-227H15.7, RP11-190C22.1, PEBP1P2, AC010240.3, AC005480.1, RP11-481E4.1, RPS2P4, PRSS40A, RP11-760D2.12, MLANA, RPL31P50, EEF1A1P26, TMEM105, TMSB4XP2, PTRH1, RP11-452G18.2, NXF5, RP11-263K19.8, AC073325.2, AL356585.1, AL356585.2,
RPS26P31, TZMP1, RPL7AP4, RP11-708L7.7, RPL10P1, ODCP, RP11-214O14.1, RP11-170N16.1, RPL21P4, HLA-U, ACER1, PBOV1, B3GALT1, RPL3P5, ZNF501, TCERG1L, RP11-157D18.2, AC005795.1, SUMO2P3, RP11-445N18.3, HSP90AA4P, AC079250.1, EIF4A1P2, RP11-12M9.3, RP11-42D20.1

Transcription factor: ZSCAN10 (zinc finger and SCAN domain containing 10)
